glucose intolerance
Drosophila melanogaster, Alliance of Genome Resources disease annotations

A pathological state in which BLOOD GLUCOSE level is less than approximately 140 mg/100 ml of PLASMA at fasting, and above approximately 200 mg/100 ml plasma at 30-, 60-, or 90-minute during a GLUCOSE TOLERANCE TEST. This condition is seen frequently in DIABETES MELLITUS, but also occurs with other diseases and MALNUTRITION.

Identifier: DOID:10603
Synonyms: glucose intolerances; glucose malabsorption; impaired glucose tolerance; impaired glucose tolerances; malabsorption of glucose
Parent terms: is a hyperglycemia
Evidence codes: IEA electronic annotation

Associated genes (12):
- AdipoR (Adiponectin receptor): marker via orthology, IEA based on Adipor2 (Rno)
- toy (twin of eyeless): implicated via orthology, IEA based on PAX6 (Hsa)
- Coq2 (Coenzyme Q biosynthesis protein 2): marker via orthology, IEA based on Coq2 (Rno)
- Hsp60A (Heat shock protein 60A): implicated via orthology, IEA based on HSPD1 (Hsa)
- Prx3 (Peroxiredoxin 3): marker via orthology, IEA based on Prdx3 (Rno)
- tap (target of Poxn): implicated via orthology, IEA based on NEUROG3 (Hsa)
- Hsp60B (Heat shock protein 60B): implicated via orthology, IEA based on HSPD1 (Hsa)
- Hsp60D (Heat shock protein 60D): implicated via orthology, IEA based on HSPD1 (Hsa)
- Fatp2 (Fatty acid transport protein 2): marker via orthology, IEA based on Slc27a1 (Rno)
- Fatp3 (Fatty acid transport protein 3): marker via orthology, IEA based on Slc27a1 (Rno)
- wfs1 (wolfram syndrome 1): implicated via orthology, IEA based on Wfs1 (Rno)
- Hsp60C (Heat shock protein 60C): implicated via orthology, IEA based on HSPD1 (Hsa)
